regulation of short-term neuronal synaptic plasticity
Sus scrofa, Gene Ontology annotations

A process that modulates short-term neuronal synaptic plasticity, the ability of neuronal synapses to change in the short-term as circumstances require. Short-term neuronal synaptic plasticity generally involves increasing or decreasing synaptic sensitivity.

Identifier: GO:0048172
Parent terms: is a regulation of neuronal synaptic plasticity
Aspect: biological process
Evidence codes: IBA biological aspect of ancestor; IEA electronic annotation

Genes annotated directly (2):
- SHISA9 (shisa family member 9): involved in, IBA; IEA
- SHISA8 (shisa family member 8): involved in, IBA

Genes annotated directly: involved in, IEA (6):
SYNGR1, CLN3, SLC4A10, SYP, GRIK2, RAB3A
